G1 Phase
Rattus norvegicus, Reactome, Enrichment Map gene sets

Identifier: 10183721
Note: members projected from human orthologs

Genes (45):
Abl1 Ccnd1 Ccnd2 Ccnd3 Ccne1 Ccne2 Ccnh Cdk2 Cdk4 Cdk6 Cdk7 Cdkn1a Cdkn1b Cdkn1c Cdkn2b Cdkn2d Cks1b Cul1 E2f1 E2f2 E2f3 E2f4 E2f5 Jak2 Lyn
Mnat1 Ppp2ca Ppp2cb Ppp2r1a Ppp2r1b Ppp2r2a Ppp2r3b Ptk6 Rb1 Rbl1 Rbl2 Rps27a Skp1 Skp2 Src Tfdp1 Tfdp2 Ubb Ubbl1 Ubc
